Human calicivirus NLV/GII/Langen1061/2002/DE major structural protein
Homo sapiens, Enrichr library Virus-Host PPI P-HIPSTer 2020

Set type: human proteins that interact, or are predicted to interact, with a virus or viral protein
Resource: http://phipster.org/

Genes (39):
- AP2A1 (adaptor related protein complex 2 subunit alpha 1)
- APP (amyloid beta precursor protein)
- ARHGEF4 (Rho guanine nucleotide exchange factor 4)
- ATM (ATM serine/threonine kinase)
- BAG3 (BAG cochaperone 3)
- BRCA1 (BRCA1 DNA repair associated)
- CD8A (CD8 subunit alpha)
- ELAVL1 (ELAV like RNA binding protein 1)
- EZR (ezrin)
- FLNA (filamin A)
- FN1 (fibronectin 1)
- GAPDH (glyceraldehyde-3-phosphate dehydrogenase)
- GRB2 (growth factor receptor bound protein 2)
- HSPA5 (heat shock protein family A (Hsp70) member 5)
- IGSF8 (immunoglobulin superfamily member 8)
- ITGA4 (integrin subunit alpha 4)
- KIR3DS1 (killer cell immunoglobulin like receptor, three Ig domains and short cytoplasmic tail 1)
- LILRB1 (leukocyte immunoglobulin like receptor B1)
- LILRB2 (leukocyte immunoglobulin like receptor B2)
- MSN (moesin)
- NPM1 (nucleophosmin 1)
- RAD23B (RAD23 nucleotide excision repair protein B)
- SFN (stratifin)
- SQSTM1 (sequestosome 1)
- SRC (SRC proto-oncogene, non-receptor tyrosine kinase)
- STAT1 (signal transducer and activator of transcription 1)
- STAT3 (signal transducer and activator of transcription 3)
- SUMO2 (small ubiquitin like modifier 2)
- TERF1 (telomeric repeat binding factor 1)
- TERF2 (telomeric repeat binding factor 2)
- UBC (ubiquitin C)
- UBD (ubiquitin like modifier D)
- VCAM1 (vascular cell adhesion molecule 1)
- YWHAB (tyrosine 3-monooxygenase/tryptophan 5-monooxygenase activation protein beta)
- YWHAE (tyrosine 3-monooxygenase/tryptophan 5-monooxygenase activation protein epsilon)
- YWHAG (tyrosine 3-monooxygenase/tryptophan 5-monooxygenase activation protein gamma)
- YWHAH (tyrosine 3-monooxygenase/tryptophan 5-monooxygenase activation protein eta)
- YWHAQ (tyrosine 3-monooxygenase/tryptophan 5-monooxygenase activation protein theta)
- YWHAZ (tyrosine 3-monooxygenase/tryptophan 5-monooxygenase activation protein zeta)
